Donohue syndrome
Homo sapiens, Rat Genome Database disease ontology annotations

A syndrome that is characterized by protuberant and low-set ears, flaring nostrils, thick lips, enlarged secondary sex organs and overwhelming insulin resistance and has material basis in mutation within the INSR gene causing abnormalities in the insulin receptor.

Identifier: DOID:0050470
Synonyms: leprechaunism; leprechaunism syndrome
Parent terms: is a autosomal recessive disease; is a syndrome; is a Multiple Abnormalities; is a Craniofacial Abnormalities; is a diabetes mellitus
Evidence codes: EXP inferred from experiment; IAGP association of genotype and phenotype

Genes annotated directly (1):
- INSR (insulin receptor): EXP from CTD PMID:18411068; IAGP from ClinVar; IAGP from OMIM; 9 more
